retinitis pigmentosa 20
Mus musculus, Rat Genome Database disease ontology annotations

A retinitis pigmentosa that has material basis in mutation in the RPE65 gene on chromosome 1p31.

Identifier: DOID:0110353
Synonyms: RP20
Parent terms: is a autosomal recessive disease; is a retinitis pigmentosa
Evidence codes: IAGP association of genotype and phenotype; ISO sequence orthology

Genes annotated directly (1):
- Rpe65 (retinal pigment epithelium 65): IAGP from MouseDO; ISO from CTD; ISO from OMIM; 1 more
